# Diabetes diagnosed by doctor 2443

Organism: Homo sapiens
Source: Enrichr library UK Biobank GWAS v1
Set type: genes mapped to variants associated with a trait
Resource: https://www.ukbiobank.ac.uk/tag/gwas/

Genes (78):
- ADCY5 (adenylate cyclase 5)
- ANKH (ANKH inorganic pyrophosphate transport regulator)
- ARAP1 (ArfGAP with RhoGAP domain, ankyrin repeat and PH domain 1)
- ARPIN-AP3S2 (ARPIN-AP3S2 readthrough)
- C1GALT1 (core 1 synthase, glycoprotein-N-acetylgalactosamine 3-beta-galactosyltransferase 1)
- CCND2 (cyclin D2)
- CDC123 (cell division cycle 123)
- CDKAL1 (CDKAL1 threonylcarbamoyladenosine tRNA methylthiotransferase)
- CDKN2B (cyclin dependent kinase inhibitor 2B)
- CENPW (centromere protein W)
- CPSF1 (cleavage and polyadenylation specific factor 1)
- CTRB2 (chymotrypsinogen B2)
- CYP21A2 (cytochrome P450 family 21 subfamily A member 2)
- DGKB (diacylglycerol kinase beta)
- DUSP9 (dual specificity phosphatase 9)
- FAM185A (family with sequence similarity 185 member A)
- FGFR3 (fibroblast growth factor receptor 3)
- FTO (FTO alpha-ketoglutarate dependent dioxygenase)
- GCKR (glucokinase regulator)
- GPSM1 (G protein signaling modulator 1)
- GRB14 (growth factor receptor bound protein 14)
- H3-5 (H3.5 histone)
- HHEX (hematopoietically expressed homeobox)
- HLA-B (major histocompatibility complex, class I, B)
- HLA-DQB1 (major histocompatibility complex, class II, DQ beta 1)
- HMG20A (high mobility group 20A)
- HMGA2 (high mobility group AT-hook 2)
- HNF1B (HNF1 homeobox B)
- HNF4A (hepatocyte nuclear factor 4 alpha)
- IER3 (immediate early response 3)
- IGF2BP2 (insulin like growth factor 2 mRNA binding protein 2)
- IRS1 (insulin receptor substrate 1)
- ITPR3 (inositol 1,4,5-trisphosphate receptor type 3)
- JAZF1 (JAZF zinc finger 1)
- KCNJ11 (potassium inwardly rectifying channel subfamily J member 11)
- KCNQ1 (potassium voltage-gated channel subfamily Q member 1)
- KLF14 (KLF transcription factor 14)
- LPP (LIM domain containing preferred translocation partner in lipoma)
- LTBP3 (latent transforming growth factor beta binding protein 3)
- MAS1L (MAS1 proto-oncogene like, G protein-coupled receptor)
- MC4R (melanocortin 4 receptor)
- MICA (MHC class I polypeptide-related sequence A)
- MICB (MHC class I polypeptide-related sequence B)
- MLX (MAX dimerization protein MLX)
- MTMR8 (myotubularin related protein 8)
- MTNR1B (melatonin receptor 1B)
- NEU1 (neuraminidase 1)
- NKX6-3 (NK6 homeobox 3)
- NOTCH2 (notch receptor 2)
- NQO1 (NAD(P)H quinone dehydrogenase 1)
- PABPC4 (poly(A) binding protein cytoplasmic 4)
- PAM (peptidylglycine alpha-amidating monooxygenase)
- PPARG (peroxisome proliferator activated receptor gamma)
- PROX1 (prospero homeobox 1)
- PTPN22 (protein tyrosine phosphatase non-receptor type 22)
- RASGRP1 (RAS guanyl releasing protein 1)
- RREB1 (ras responsive element binding protein 1)
- SLC25A12 (solute carrier family 25 member 12)
- SLC30A8 (solute carrier family 30 member 8)
- SLCO4C1 (solute carrier organic anion transporter family member 4C1)
- SLCO6A1 (solute carrier organic anion transporter family member 6A1)
- SPRY2 (sprouty RTK signaling antagonist 2)
- ST6GAL1 (ST6 beta-galactoside alpha-2,6-sialyltransferase 1)
- STARD10 (StAR related lipid transfer domain containing 10)
- TCF7L2 (transcription factor 7 like 2)
- TFAP2B (transcription factor AP-2 beta)
- THADA (THADA armadillo repeat containing)
- TLE1 (TLE family member 1, transcriptional corepressor)
- UBE2E2 (ubiquitin conjugating enzyme E2 E2)
- UBE3C (ubiquitin protein ligase E3C)
- UNC5C (unc-5 netrin receptor C)
- USP6NL (USP6 N-terminal like)
- WFS1 (wolframin ER transmembrane glycoprotein)
- ZBTB46 (zinc finger and BTB domain containing 46)
- ZBTB9 (zinc finger and BTB domain containing 9)
- ZC4H2 (zinc finger C4H2-type containing)
- ZMIZ1 (zinc finger MIZ-type containing 1)
- ZNF101 (zinc finger protein 101)
